Organism: Sus scrofa
Source: Gene Ontology annotations
Aspect: biological process
Evidence codes: IEA electronic annotation

Genes annotated directly (1):
- NME1 (NME/NM23 nucleoside diphosphate kinase 1): involved in, IEA

GO term: ITP biosynthetic process
The chemical reactions and pathways resulting in the formation of ITP, inosine triphosphate.
Identifier: GO:0046042
Synonyms: ITP anabolism; ITP biosynthesis; ITP formation; ITP synthesis
Parent terms: is a nucleoside triphosphate biosynthetic process; is a purine ribonucleotide biosynthetic process; is a purine ribonucleoside triphosphate biosynthetic process; is a ITP metabolic process
